# positive regulation of cell activation

Organism: Sus scrofa
Source: Gene Ontology annotations
Aspect: biological process
Evidence codes: IEA electronic annotation

Any process that activates or increases the frequency, rate or extent of activation.

Genes annotated directly (1):
- JAK2 (Janus kinase 2): involved in, IEA

Further genes annotated to more specific terms (185):
ZBTB16, MALT1, IGFBP2, TRAF6, TAFA3, IL6ST, AIF1, TNFRSF13C, WNT5A, INPP5D, TP53BP1, CD47, KMT5C, GP9, ZBTB1, TMIGD2, PCID2, AP3B1, MAD2L2, DPP4, CD74, A0A8W4FCP5, P15981, IRS2, FOXP3,
RHOA, CD274, TTBK1, KAT5, HHLA2, LOC110258578, CARD11, EPHB2, ZBTB7B, DUSP10, HLA-DOB, CAPN3, NKAP, SHLD3, PTPN22, RASAL3, MEF2C, SASH3, IL4I1, MMP14, FBXO38, STAP1, SHH, ANXA1, SLAMF1,
BRD2, FCHO1, TNIP2, PEAR1, MDK, IGF2, ICOSLG, IL12A, AMBRA1, IL33R, PCK1, FLOT2, EP300, GATA3, RASGRP1, THBS1, IL6, CD27, LOC100158069, VCAM1, KLHL25, TNFSF13, LOC102161654, PAXIP1, CBFB,
SOX12, SLA-DMB, ATP11C, RAG1, XBP1, CD226, CCR2, ZP3, MSH2, SYK, IHH, IL18, CD320, MIF, P15980, PLPP6, DOCK8, HAVCR2, DDRGK1, RHOH, ABL1, IL12B, HAVCR1, PTPRC, HMCES,
AGER, FGF10, VAV1, NFKBIZ, IL21, TLR6, CYRIB, LOC100736623, CD3E, TLR4, CEBPA, GLI3, ZMIZ1, GP5, IL2RA, RIF1, IL33, SPHK2, STAT5B, TFRC, PRKCQ, P15983, CLCF1, CAV1, LOC110255300,
LOC100739707, CD5, TREM2, SELP, CD80, PYCARD, AXL, LCK, TGFB1, TYK2, SHLD2, TNFSF9, PRKAA1, ZP4, CLEC7A, KLHL22, LBP, GPR183, HSPH1, SPI1, GAS6, RARA, HSPD1, CD6, RUNX3,
ICOS, PMS2, CD276, LEP, B2M, CD1D, SVEP1, IL4, STAT5A, TNFSF11, NCK1, KDSR, NFATC2, XCL1, CD24, CD28, IL1B, SLA-DQB1, PRKDC, IL13, TLR9, SOX4, CD40LG, TYROBP, SHLD1,
FOXO3, GP1BB, IL1A, CCDC88B, VNN1, IL15, CD81, CD38, SART1, IL23A

Identifier: GO:0050867
Synonyms: up regulation of cell activation; up-regulation of cell activation; upregulation of cell activation
Parent terms: is a positive regulation of cellular process; is a regulation of cell activation; is a positive regulation of multicellular organismal process
Regulates: positively regulates cell activation
Child terms with annotated genes: positive regulation of leukocyte activation (179); positive regulation of platelet activation (7); positive regulation of satellite cell activation involved in skeletal muscle regeneration (1)
